Smooth muscle cell, Undefined
Mus musculus, CellMarker 2.0

Cell Ontology: CL:0000192
Papers: The G-protein coupled receptor ChemR23 determines smooth muscle cell phenotypic switching to enhance high phosphate-induced vascular calcification. Cardiovascular research 2019 (PMID 30597013) | Single-Cell Transcriptome Atlas of Murine Endothelial Cells. Cell 2020 (PMID 32059779) | Single-cell analysis uncovers fibroblast heterogeneity and criteria for fibroblast and mural cell identification and discrimination. Nature communications 2020 (PMID 32769974) | Fate mapping and scRNA sequencing reveal origin and diversity of lymph node stromal precursors. Immunity 2022 (PMID 35358427)
Tissue: Undefined
Condition: normal

Marker genes (6):
- Myl9 (myosin, light polypeptide 9, regulatory): experiment (PMID 35358427)
- αSMA: experiment (PMID 32769974)
- Actg2 (actin, gamma 2, smooth muscle, enteric): experiment (PMID 35358427)
- Col1a1 (collagen, type I, alpha 1): experiment (PMID 30597013)
- Cnn1 (calponin 1): experiment (PMID 35358427)
- Acta2 (actin alpha 2, smooth muscle, aorta): experiment (PMID 32059779)
